Organism: Drosophila melanogaster
Source: FlyBase phenotype annotations (phenotypic class, or the anatomical structure affected)

Genes whose perturbation gives this phenotype (6):
- hb (hunchback): hb<8> PMID:9376318
- Pcl (Polycomblike): Pcl<1> (germline clone)
- Sce (Sex combs extra): Sce<1> (germline clone)
- Scm (Sex comb on midleg): Scm<D2> PMID:2511424; Scm<1> (germline clone)
- sxc (super sex combs): sxc<1>
- Ubx (Ultrabithorax): Ubx<hs.PG> (heat sensitive) PMID:1687461

Further genes annotated to more specific terms (44):
fs(2)mel4 pb Abd-B::Dfd l(2)gl hth wg f ft exu Poxn da ptc nkd nanos amon l(2)k11512 Dll vah ex hh ci TfAP-2 ss Ino80 prd
l(1)ts1251 mxc hry tkv Abd-B Antp insc rho Raf ftz numb l(2)k04301a dlg1 dsh Uba1 Dr exd Scr Antp::Scr

Phenotype: larval prothoracic segment
Any prothoracic segment of the larva.
Identifier: FBbt:00001743
Parent terms: is a prothoracic segment; is a larval thoracic segment
Child terms with annotated genes: humeral disc (2); prothoracic leg disc (12); embryonic/larval prothoracic sensillum (1); T1 beard (7); prothoracic dorsal trichome (2); prothoracic ventral denticle belt (21); larval prothoracic dorsal sensory cluster (1); larval prothoracic ventral sensory cluster group (1); hypodermal muscle of prothorax (4)
